tRNA(Ser) (uridine(44)-2'-O-ribose)-methyltransferase activity
Canis lupus familiaris, Gene Ontology annotations

Catalysis of the reaction: Catalysis of the reaction: S-adenosyl-L-methionine + uridine44 in tRNASer = 2'-O-methyluridine44 in tRNASer + H+ + S-adenosyl-L-homocysteine.

Identifier: GO:0141101
Synonyms: tRNA(Ser) (uracil(44)-2'-O-)-methyltransferase activity; tRNA(Ser) (uridine(44)-2'-O-)-methyltransferase activity
Parent terms: is a tRNA (uridine) methyltransferase activity
Aspect: molecular function
Evidence codes: IEA electronic annotation

Genes annotated directly (1):
- TRMT44 (tRNA methyltransferase 44 homolog): enables, IEA
